Organism: Rattus norvegicus
Source: miEAA, miRWalk GO mature

microRNAs (1):
rno-miR-34a-5p

microRNA set: GO0003214 cardiac left ventricle morphogenesis
